positive regulation of binding
Mus musculus, miEAA, miRPathDB GO Biological process mature

microRNAs (2):
mmu-miR-142a-5p, mmu-miR-186-5p
